Organism: Rattus norvegicus
Source: Alliance of Genome Resources disease annotations
Evidence codes: IEA electronic annotation

Associated genes (1):
- Psap (prosaposin): implicated via orthology, IEA based on PSAP (Hsa)

Disease: atypical Gaucher's disease due to saposin C deficiency
A Gaucher's disease that has material basis in compound heterozygous mutation in the PSAP gene on chromosome 10q22.1.
Identifier: DOID:0110961
Synonyms: atypical Gaucher disease due to saposin C deficiency; GDSAPC
Parent terms: is a Gaucher's disease
